Phenotype: anterior enclosure defective
Species: Caenorhabditis elegans
Database: WormBase phenotype annotations
Description: Embryos exhibit a failure to enclose the anterior embryo region with hypodermis during the comma to early elongation stage of embryonic development.
Identifier: WBPhenotype:0002571
Parent terms: is a ventral enclosure variant

Genes whose perturbation gives this phenotype (16):
- dsh-2 (DiSHevelled related): (RNAi) WBPaper00056424
- arx-3 (Actin-related protein 2/3 complex subunit): (RNAi) WBPaper00056424
- mex-5 (Zinc finger protein mex-5): (RNAi) WBPaper00056424
- mex-3 (Growth-regulating factor;K Homology domain-containing protein): (RNAi) WBPaper00056424
- let-4 (Leucine-rich repeat-containing protein let-4): (RNAi) WBPaper00056424
- die-1 (C2H2-type domain-containing protein): (RNAi) WBPaper00056424
- lin-26 (Transcription factor lin-26): (RNAi) WBPaper00056424
- aph-1 (Gamma-secretase subunit aph-1): (RNAi) WBPaper00056424
- mom-2 (Protein mom-2): (RNAi) WBPaper00056424
- vab-19 (ANK_REP_REGION domain-containing protein): (RNAi) WBPaper00056424
- ceh-43 (Homeobox domain-containing protein;Homeobox protein ceh-43): (RNAi) WBPaper00056424
- hmr-1 (Cadherin-related hmr-1): (RNAi) WBPaper00056424
- C28A5.t2 (tRNA-Arg): (RNAi) WBPaper00056424
- gex-2 (Cytoplasmic FMR1-interacting protein homolog): (RNAi) WBPaper00056424
- gapr-1 (Rho-GAP domain-containing protein): (RNAi) WBPaper00056424
- let-19 (Mediator of RNA polymerase II transcription subunit 13): (RNAi) WBPaper00056424
